Set: XAF1
Species: Homo sapiens
Database: Harmonizome dataset Pathway Commons Protein-Protein Interactions
Description: XIAP associated factor 1. This gene encodes a protein which binds to and counteracts the inhibitory effect of a member of the IAP (inhibitor of apoptosis) protein family. IAP proteins bind to and inhibit caspases which are activated during apoptosis. The proportion of IAPs and proteins which interfere with their activity, such as the encoded protein, affect the progress of the apoptosis signaling pathway. Multiple transcript variants encoding different isoforms have been found for this gene. [provided by RefSeq, Feb 2012] (NCBI Entrez Gene Database, 54739)
Link: http://www.ncbi.nlm.nih.gov/gene/54739
Set type: interacting protein
Association: protein-protein associations from low-throughput or high-throughput protein-protein interaction data
Measurement: association by data aggregation

Genes (8):
APP, BIRC2, BIRC3, BIRC7, NAIP, RNF114, UBC, XIAP
